microRNA set: SNCG
Species: Homo sapiens
Database: miEAA, miRTarBase mature

microRNAs (21):
hsa-miR-103a-3p, hsa-miR-107, hsa-miR-1296-3p, hsa-miR-15a-5p, hsa-miR-15b-5p, hsa-miR-16-5p, hsa-miR-195-5p, hsa-miR-27a-3p, hsa-miR-27b-3p, hsa-miR-335-5p, hsa-miR-424-5p, hsa-miR-4437, hsa-miR-4674, hsa-miR-4722-5p, hsa-miR-497-5p, hsa-miR-513a-5p, hsa-miR-615-5p, hsa-miR-6742-5p, hsa-miR-6801-5p, hsa-miR-6838-5p, hsa-miR-7704
